Organism: Rattus norvegicus
Source: Gene Ontology annotations
Aspect: biological process
Evidence codes: IEA electronic annotation; IMP mutant phenotype; ISO sequence orthology; ISS sequence or structural similarity

Genes annotated directly (3):
- Atp6v1b1 (ATPase H+ transporting V1 subunit B1): involved in, IEA; ISO
- Atp4b (ATPase H+/K+ transporting subunit beta): involved in, IMP PMID:19064992; IEA
- Slc4a3 (solute carrier family 4 member 3): involved in, ISS; ISO

Genes annotated directly: acts upstream of or within, ISO (4):
Wdr72, Rogdi, Cckbr, Atp4a

GO term: pH reduction
Any process that reduces the internal pH of an organism, part of an organism or a cell, corresponding to an increase in hydrogen ion concentration.
Identifier: GO:0045851
Synonyms: acidification
Parent terms: is a regulation of pH
